Organism: Danio rerio
Source: Gene Ontology annotations
Aspect: biological process
Evidence codes: IGI genetic interaction; IMP mutant phenotype

Genes annotated directly (8):
- atp6ap2 (ATPase H+ transporting accessory protein 2): acts upstream of or within, IMP PMID:32328632
- atp6ap1b (ATPase H+ transporting accessory protein 1b): acts upstream of or within, IMP PMID:32328632
- pafah1b1b (platelet-activating factor acetylhydrolase 1b, regulatory subunit 1b): acts upstream of or within, IMP PMID:17785424
- pals1a (protein associated with LIN7 1, MAGUK p55 family member a): acts upstream of or within, IGI with pard6gb, ZFIN:ZDB-GENO-980202-452 PMID:18628301; IGI with ZFIN:ZDB-GENO-980202-307 PMID:18628301
- dctn1a (dynactin subunit 1a): acts upstream of or within, IMP PMID:17785424
- vps18 (VPS18 core subunit of CORVET and HOPS complexes): acts upstream of or within, IMP PMID:16000385
- atp6v0d1 (ATPase H+ transporting V0 subunit d1): acts upstream of or within, IMP PMID:32328632
- atp6v0ca (ATPase H+ transporting V0 subunit ca): acts upstream of or within, IMP PMID:32328632

GO term: apical protein localization
Any process in which a protein is transported to, or maintained in, apical regions of the cell.
Identifier: GO:0045176
Synonyms: apical protein localisation; establishment and maintenance of apical protein localization; establishment and maintenance of protein localization in apical part of cell
Parent terms: is a intracellular protein localization
